GO term: regulation of aggregation involved in sorocarp development
Species: Dictyostelium discoideum
Database: Gene Ontology annotations
Description: Any process that modulates the frequency, rate or extent of aggregation during sorocarp development. Aggregation involved in sorocarp development is the process whose specific outcome is the progression of the aggregate over time, from its formation to the point when a slug is formed. Aggregate development begins in response to starvation and continues by the chemoattractant-mediated movement of cells toward each other. The aggregate is a multicellular structure that gives rise to the slug.
Identifier: GO:0060176
Parent terms: is a regulation of response to nutrient levels; is a regulation of developmental process; is a regulation of cellular response to stress
Regulates: regulates aggregation involved in sorocarp development
Child terms with annotated genes: regulation of aggregate size involved in sorocarp development (32); positive regulation of aggregation involved in sorocarp development (1); negative regulation of aggregation involved in sorocarp development (1)
Aspect: biological process
Evidence codes: IEA electronic annotation; IMP mutant phenotype

Genes annotated directly (16):
- icmA-1 (prenylcysteine methyltransferase): acts upstream of or within, IMP PMID:17699599
- gpaE (G-protein subunit alpha 5): involved in, IEA
- gskA (GSK family protein kinase): acts upstream of or within, IMP PMID:21205787
- gpaC (G-protein subunit alpha 3): acts upstream of or within, IMP PMID:9307965 | involved in, IEA
- pldB (phospholipase D1): acts upstream of or within, IMP PMID:15821129
- gtaC (GATA zinc finger domain-containing protein 3): acts upstream of or within, IMP PMID:24653039
- cycC (hypothetical protein): acts upstream of or within, IMP PMID:20479885
- zakA (CZAK family protein kinase): involved in, IMP PMID:21205787
- icmA-2 (prenylcysteine methyltransferase): acts upstream of or within, IMP PMID:17699599
- gpaI (G-protein subunit alpha 9): involved in, IEA
- hd (Huntingtin family protein): acts upstream of or within, IMP PMID:21552328; IMP PMID:21562226
- gacW (RhoGAP domain-containing protein): involved in, IMP PMID:35583107
- cdk8 (CDK family protein kinase): acts upstream of or within, IMP PMID:20479885
- snfA (AMP-activated protein kinase alpha subunit): acts upstream of or within, IMP PMID:28701378
- hspD (heat shock protein Hsp90 family protein): acts upstream of or within, IMP PMID:18718841
- tsuA (ULK family protein kinase): acts upstream of or within, IMP PMID:18708585

Further genes annotated to more specific terms (32):
- alrA (aldehyde reductase)
- amtA (ammonium transporter)
- aprA (PhoPQ-activated pathogenicity-related protein)
- cdk5 (CDK family protein kinase)
- cf50-1 (component of the counting factor complex)
- cf50-2 (component of the counting factor complex)
- cf60 (component of the counting factor complex)
- cpnA (copine A)
- ctnA (component of the counting factor complex)
- DDB_G0268210 (hypothetical protein)
- DDB_G0273465 (hypothetical protein)
- DDB_G0273485 (hypothetical protein)
- DDB_G0273487 (hypothetical protein)
- DDB_G0273491 (hypothetical protein)
- DDB_G0273493 (hypothetical protein)
- DDB_G0273495 (hypothetical protein)
- DDB_G0279709 (hypothetical protein)
- DDB_G0282737 (hypothetical protein)
- DDB_G0282815 (hypothetical protein)
- DDB_G0288147 (PKC domain-containing protein, PE/DAG binding)
- DDB_G0292966 (hypothetical protein)
- DDB_G0295799 (hypothetical protein)
- erkA (ERK subfamily protein kinase)
- gbfA (G-box binding factor)
- ifkA (GCN2 subfamily protein kinase)
- qkgA-1 (ROCO family protein kinase)
- qkgA-2 (ROCO family protein kinase)
- rab8A (Rab GTPase)
- rab8B (Rab GTPase)
- sglA (S1P lyase)
- smlA (hypothetical protein)
- sslA1 (suppressor of smlA)
